Piliocolobus badius: curated Gene Ontology annotations
Source: UniProt-GOA
Evidence codes: ISS sequence or structural similarity

NADH dehydrogenase (ubiquinone) activity (molecular function, GO:0008137)
- MT-ND4L (NADH-ubiquinone oxidoreductase chain 4L): enables, ISS

mitochondrial inner membrane (cellular component, GO:0005743)
- MT-ND4L: located in, ISS

respiratory chain complex I (cellular component, GO:0045271)
- MT-ND4L: part of, ISS
